Organism: Homo sapiens
Source: Harmonizome dataset HMDB Metabolites of Enzymes
Set type: metabolite
Association: protein-metabolite associations by manual literature curation
Measurement: association by literature curation

Genes (34):
- SLC27A1 (solute carrier family 27 member 1)
- APOA4 (apolipoprotein A4)
- MTTP (microsomal triglyceride transfer protein)
- PLB1 (phospholipase B1)
- LIPF (lipase F, gastric type)
- CEL (carboxyl ester lipase)
- CPT1B (carnitine palmitoyltransferase 1B)
- CES1 (carboxylesterase 1)
- APOB (apolipoprotein B)
- APOA5 (apolipoprotein A5)
- PNLIPRP1 (pancreatic lipase related protein 1)
- MGLL (monoglyceride lipase)
- PNPLA3 (patatin like domain 3, 1-acylglycerol-3-phosphate O-acyltransferase)
- LIPE (lipase E, hormone sensitive type)
- MOGAT3 (monoacylglycerol O-acyltransferase 3)
- PNPLA4 (patatin like domain 4, phospholipase and triacylglycerol lipase)
- MOGAT1 (monoacylglycerol O-acyltransferase 1)
- PNLIP (pancreatic lipase)
- LIPA (lipase A, lysosomal acid type)
- LPL (lipoprotein lipase)
- DGAT2 (diacylglycerol O-acyltransferase 2)
- MOGAT2 (monoacylglycerol O-acyltransferase 2)
- LIPG (lipase G, endothelial type)
- APOA1 (apolipoprotein A1)
- CPT1A (carnitine palmitoyltransferase 1A)
- APOE (apolipoprotein E)
- CETP (cholesteryl ester transfer protein)
- APOC3 (apolipoprotein C3)
- CPT2 (carnitine palmitoyltransferase 2)
- CD36 (CD36 molecule (CD36 blood group))
- DGAT1 (diacylglycerol O-acyltransferase 1)
- P4HB (prolyl 4-hydroxylase subunit beta)
- LIPC (lipase C, hepatic type)
- PNLIPRP2 (pancreatic lipase related protein 2 (gene/pseudogene))

Gene list: TG(22:4(7Z,10Z,13Z,16Z)/20:5(5Z,8Z,11Z,14Z,17Z)/18:4(6Z,9Z,12Z,15Z))
Link: http://www.hmdb.ca/metabolites/HMDB54877
